Cell type: Endothelial cells, Endothelium
Species: Mus musculus
Database: singleCellBase
Papers: Endothelial Regeneration of Large Vessels Is a Biphasic Process Driven by Local Cells with Distinct Proliferative Capacities
Tissue: Endothelium

Markers, PMID 30075129 (1):
- Myc (Myc proto-oncogene, bHLH transcription factor)
